FBLN5 (Homo sapiens): relations recorded in MSigDB transcription factor motif sets

FBLN5 has its expression controlled by ELF1; ESRRA; HSF1; PAX3; POU3F1; SOX9; ZEB1.